Organism: Rattus norvegicus
Source: miEAA, GO Annotations indirect mature

microRNAs (13):
rno-let-7a-5p, rno-let-7b-5p, rno-let-7c-5p, rno-let-7d-3p, rno-let-7i-5p, rno-miR-129-5p, rno-miR-138-5p, rno-miR-185-5p, rno-miR-223-3p, rno-miR-320-3p, rno-miR-378a-5p, rno-miR-382-5p, rno-miR-92a-3p

microRNA set: cellular response to muramyl dipeptide (GO:0071225)
